Organism: Homo sapiens
Source: Harmonizome dataset DisGeNET Gene-Phenotype Associations
Set type: phenotype
Association: gene-phenotype associations curated from genetic association studies
Measurement: genetic association by data aggregation from genome-wide association and other genetic association studies

Genes (112):
- PURA (purine rich element binding protein A)
- ARF1 (ARF GTPase 1)
- PRMT7 (protein arginine methyltransferase 7)
- SEPSECS (Sep (O-phosphoserine) tRNA:Sec (selenocysteine) tRNA synthase)
- TRAPPC2L (trafficking protein particle complex subunit 2L)
- PIGP (phosphatidylinositol glycan anchor biosynthesis class P)
- CASK (calcium/calmodulin dependent serine protein kinase)
- GATAD2B (GATA zinc finger domain containing 2B)
- PNKP (polynucleotide kinase 3'-phosphatase)
- KIDINS220 (kinase D interacting substrate 220)
- TRMT5 (tRNA methyltransferase 5)
- GEMIN4 (gem nuclear organelle associated protein 4)
- YY1 (YY1 transcription factor)
- CYB5A (cytochrome b5 type A)
- KCNA1 (potassium voltage-gated channel subfamily A member 1)
- GNAO1 (G protein subunit alpha o1)
- PLAA (phospholipase A2 activating protein)
- KMT2E (lysine methyltransferase 2E (inactive))
- PPP2CA (protein phosphatase 2 catalytic subunit alpha)
- ISCA1 (iron-sulfur cluster assembly 1)
- CLP1 (cleavage factor polyribonucleotide kinase subunit 1)
- ASNS (asparagine synthetase (glutamine-hydrolyzing))
- COG7 (component of oligomeric golgi complex 7)
- FOXRED1 (FAD dependent oxidoreductase domain containing 1)
- PIGQ (phosphatidylinositol glycan anchor biosynthesis class Q)
- DHX30 (DExH-box helicase 30)
- FLCN (folliculin)
- UBA5 (ubiquitin like modifier activating enzyme 5)
- MAPK8IP3 (mitogen-activated protein kinase 8 interacting protein 3)
- SLC25A1 (solute carrier family 25 member 1)
- MDH2 (malate dehydrogenase 2)
- PPP3CA (protein phosphatase 3 catalytic subunit alpha)
- LIPT2 (lipoyl(octanoyl) transferase 2)
- KIF5A (kinesin family member 5A)
- COG5 (component of oligomeric golgi complex 5)
- ERCC6 (ERCC excision repair 6, chromatin remodeling factor)
- SLC25A22 (solute carrier family 25 member 22)
- TRIM8 (tripartite motif containing 8)
- PMM2 (phosphomannomutase 2)
- CDKL5 (cyclin dependent kinase like 5)
- MAN2B1 (mannosidase alpha class 2B member 1)
- AHDC1 (AT-hook DNA binding motif containing 1)
- TXN2 (thioredoxin 2)
- PNPT1 (polyribonucleotide nucleotidyltransferase 1)
- PIGV (phosphatidylinositol glycan anchor biosynthesis class V)
- EXOSC2 (exosome component 2)
- MRPS22 (mitochondrial ribosomal protein S22)
- PRUNE1 (prune exopolyphosphatase 1)
- MCOLN1 (mucolipin TRP cation channel 1)
- ARX (aristaless related homeobox)
- KCNT1 (potassium sodium-activated channel subfamily T member 1)
- PIGN (phosphatidylinositol glycan anchor biosynthesis class N)
- ALDH6A1 (aldehyde dehydrogenase 6 family member A1)
- WARS2 (tryptophanyl tRNA synthetase 2, mitochondrial)
- SLC35A2 (solute carrier family 35 member A2)
- FBXL4 (F-box and leucine rich repeat protein 4)
- ALG13 (ALG13 UDP-N-acetylglucosaminyltransferase subunit)
- IER3IP1 (immediate early response 3 interacting protein 1)
- ARNT2 (aryl hydrocarbon receptor nuclear translocator 2)
- MTHFS (methenyltetrahydrofolate synthetase)
- FOXG1 (forkhead box G1)
- TAF2 (TATA-box binding protein associated factor 2)
- SLC13A5 (solute carrier family 13 member 5)
- RMND1 (required for meiotic nuclear division 1 homolog)
- TGFB1 (transforming growth factor beta 1)
- PSAT1 (phosphoserine aminotransferase 1)
- RPS6KC1 (ribosomal protein S6 kinase C1)
- GLYCTK (glycerate kinase)
- NGLY1 (N-glycanase 1)
- TRRAP (transformation/transcription domain associated protein)
- IREB2 (iron responsive element binding protein 2)
- SCN2A (sodium voltage-gated channel alpha subunit 2)
- WDR19 (WD repeat domain 19)
- GCDH (glutaryl-CoA dehydrogenase)
- SLC6A8 (solute carrier family 6 member 8)
- FRMPD4 (FERM and PDZ domain containing 4)
- GNB1 (G protein subunit beta 1)
- ADAMTSL1 (ADAMTS like 1)
- SIK1 (salt inducible kinase 1)
- RNASEH2C (ribonuclease H2 subunit C)
- PRPS1 (phosphoribosyl pyrophosphate synthetase 1)
- TBCE (tubulin folding cofactor E)
- HNRNPU (heterogeneous nuclear ribonucleoprotein U)
- ADAT3 (adenosine deaminase tRNA specific 3)
- TBC1D24 (TBC1 domain family member 24)
- AP3D1 (adaptor related protein complex 3 subunit delta 1)
- RAB11B (RAB11B, member RAS oncogene family)
- VPS11 (VPS11 core subunit of CORVET and HOPS complexes)
- NEUROD2 (neuronal differentiation 2)
- SLC2A1 (solute carrier family 2 member 1)
- LIPT1 (lipoyltransferase 1)
- GMNN (geminin DNA replication inhibitor)
- COPB2 (coat protein complex I subunit beta 2)
- PHACTR1 (phosphatase and actin regulator 1)
- DHFR (dihydrofolate reductase)
- RHOBTB2 (Rho related BTB domain containing 2)
- STXBP1 (syntaxin binding protein 1)
- AHCY (adenosylhomocysteinase)
- PIGA (phosphatidylinositol glycan anchor biosynthesis class A)
- PPP2R1A (protein phosphatase 2 scaffold subunit Aalpha)
- ZC4H2 (zinc finger C4H2-type containing)
- CYB5R3 (cytochrome b5 reductase 3)
- HIKESHI (heat shock protein nuclear import factor hikeshi)
- RNF13 (ring finger protein 13)
- GFM1 (G elongation factor mitochondrial 1)
- STAMBP (STAM binding protein)
- PHGDH (phosphoglycerate dehydrogenase)
- NACC1 (nucleus accumbens associated 1)
- ZNF335 (zinc finger protein 335)
- CLCN4 (Cl-/H+ antiporter 4)
- GLS (glutaminase)
- ALG11 (ALG11 alpha-1,2-mannosyltransferase)

Set: Delayed Myelination
Delayed myelination. (Human Phenotype Ontology, HP_0012448)
Link: https://www.disgenet.org/browser/0/1/0/C1277241
